GO term: protein polyubiquitination
Species: Arabidopsis thaliana
Database: Gene Ontology annotations
Description: Addition of multiple ubiquitin groups to a protein, forming a ubiquitin chain.
Identifier: GO:0000209
Synonyms: protein polyubiquitinylation; protein polyubiquitylation
Parent terms: is a protein ubiquitination
Child terms with annotated genes: protein K63-linked ubiquitination (10); protein K11-linked ubiquitination (5)
Aspect: biological process
Evidence codes: IBA biological aspect of ancestor; IDA direct assay; IEA electronic annotation; IMP mutant phenotype

Genes annotated directly (9):
- AT3G08505 (zinc finger (CCCH-type/C3HC4-type RING finger) family protein): involved in, IEA
- UPL6 (ubiquitin protein ligase 6): involved in, IEA; IBA
- At3g63550: involved in, IEA
- AT1G26800 (RING/U-box superfamily protein): involved in, IMP PMID:29087340
- AT3G42770 (F-box/RNI-like/FBD-like domains-containing protein): acts upstream of or within, IMP PMID:29567663
- AT2G26130 (RING/U-box protein with C6HC-type zinc finger): involved in, IDA PMID:25330042
- UPL7 (ubiquitin-protein ligase 7): involved in, IEA; IBA
- AT1G68180 (RING/U-box superfamily protein): involved in, IEA
- CUL4 (cullin4): acts upstream of or within, IDA PMID:16844902

Genes annotated directly: involved in, IBA (41):
- AT1G19750 (Transducin/WD40 repeat-like superfamily protein)
- AT2G32790 (Ubiquitin-conjugating enzyme family protein)
- AT3G26750 (HECT-like ubiquitin-conjugating enzyme (E2)-binding protein)
- AT4G15563 (F-box-like protein)
- ATCSA-1 (Transducin/WD40 repeat-like superfamily protein)
- ATUBC2-1 (Ubiquitin-conjugating enzyme family protein)
- CHIP (carboxyl terminus of HSC70-interacting protein)
- emb1974 (NHL domain-containing protein)
- FUS9 (Ubiquitin-conjugating enzyme family protein)
- KAK (HECT ubiquitin protein ligase family protein KAK)
- PEX4 (peroxin4)
- UBC1 (ubiquitin carrier protein 1)
- UBC10 (ubiquitin-conjugating enzyme 10)
- UBC11 (ubiquitin-conjugating enzyme 11)
- UBC12 (ubiquitin-conjugating enzyme 12)
- UBC13 (ubiquitin-conjugating enzyme 13)
- UBC14 (ubiquitin-conjugating enzyme 14)
- UBC16 (ubiquitin-conjugating enzyme 16)
- UBC17 (ubiquitin-conjugating enzyme 17)
- UBC18 (ubiquitin-conjugating enzyme 18)
- UBC19 (ubiquitin-conjugating enzyme19)
- UBC2 (ubiquiting-conjugating enzyme 2)
- UBC20 (ubiquitin-conjugating enzyme 20)
- UBC22 (ubiquitin-conjugating enzyme 22)
- UBC27 (ubiquitin-conjugating enzyme 27)
- UBC28 (ubiquitin-conjugating enzyme 28)
- UBC29 (ubiquitin-conjugating enzyme 29)
- UBC3 (ubiquitin-conjugating enzyme 3)
- UBC30 (ubiquitin-conjugating enzyme 30)
- UBC31 (ubiquitin-conjugating enzyme 31)
- UBC32 (ubiquitin-conjugating enzyme 32)
- UBC33 (ubiquitin-conjugating enzyme 33)
- UBC34 (ubiquitin-conjugating enzyme 34)
- UBC37 (ubiquitin-conjugating enzyme 37)
- UBC4 (ubiquitin conjugating enzyme 4)
- UBC5 (ubiquitin-conjugating enzyme 5)
- UBC6 (ubiquitin-conjugating enzyme 6)
- UBC7 (ubiquitin-conjugating enzyme E2)
- UBC8 (ubiquitin conjugating enzyme 8)
- UBC9 (ubiquitin conjugating enzyme 9)
- UPL4 (ubiquitin-protein ligase 4)

Further genes annotated to more specific terms (15):
MAC3A UEV1D-4 EMB2771 MMZ3 APC4 UBC36 RGLG2 BNS MMZ1 MAC3B RGLG1 AT1G06590 MMZ2 UBC35 APC2
